# copper-dependent protein binding

Organism: Bos taurus
Source: Gene Ontology annotations
Aspect: molecular function
Evidence codes: IEA electronic annotation

Binding to a protein or protein complex, in the presence of copper.

Genes annotated directly (1):
- ATP7A (ATPase copper transporting alpha): enables, IEA

Identifier: GO:0032767
Parent terms: is a protein binding
